Therapeutic Target Database, clinical trial target

Drugs by highest clinical status
Phase 1: SAR443579

Function: Cytotoxicity-activating receptor that may contribute to the increased efficiency of activated natural killer (NK) cells to mediate tumor cell lysis.
Synonyms: hNKp46; Natural killer cell p46-related protein; Natural cytotoxicity triggering receptor 1; NKp46; NK-p46; NK cell-activating receptor; Lymphocyte antigen 94 homolog; LY94; CD335
Gene: NCR1
Target: Natural cytotoxic triggering receptor 1 (NCR1)
